Organism: Pseudomonas aeruginosa PAO1
Source: Gene Ontology annotations
Aspect: molecular function
Evidence codes: IBA biological aspect of ancestor; IEA electronic annotation

Genes annotated directly (6):
- ambB (protein AmbB): enables, IBA
- PA1221 (hypothetical protein): enables, IBA
- pvdJ (pyoverdine biosynthesis protein PvdJ): enables, IEA; IBA
- pchF (pyochelin synthetase): enables, IBA
- PA3327 (non-ribosomal peptide synthetase): enables, IEA; IBA
- pvdD (pyoverdine synthetase D): enables, IEA; IBA

Genes annotated directly: enables, IEA (7):
- pvdL (peptide synthase)
- pchE (dihydroaeruginoic acid synthetase)
- PA4078 (nonribosomal peptide synthetase)
- PA2402 (peptide synthase)
- ambE (protein AmbE)
- PA1869 (acyl carrier protein)
- acpP (acyl carrier protein)

GO term: phosphopantetheine binding
Binding to phosphopantetheine, the vitamin pantetheine 4'-(dihydrogen phosphate).
Identifier: GO:0031177
Parent terms: is a vitamin binding; is a anion binding; is a modified amino acid binding; is a sulfur compound binding
